Organism: Mus musculus
Source: MSigDB 2026.2.Mm, GO biological process

Members (93):
- Usp4 (ubiquitin specific peptidase 4)
- Kptn (kaptin)
- Rps6ka1 (ribosomal protein S6 kinase A1)
- Pim1 (Pim1, proto-oncogene, serine/threonine kinase)
- Rps6kb1 (ribosomal protein S6 kinase B1)
- Wdr24 (WD repeat domain 24)
- Sar1a (secretion associated Ras related GTPase 1A)
- Pdcd6 (programmed cell death 6)
- Flcn (folliculin)
- Szt2 (SZT2 subunit of KICSTOR complex)
- Vhl (von Hippel-Lindau tumor suppressor)
- Psenen (presenilin enhancer gamma secretase subunit)
- Ubr1 (ubiquitin protein ligase E3 component n-recognin 1)
- Btrc (beta-transducin repeat containing protein)
- Tnfaip8l1 (tumor necrosis factor, alpha-induced protein 8-like 1)
- Minar1 (membrane integral NOTCH2 associated receptor 1)
- Samtor (S-adenosylmethionine sensor upstream of mTORC1)
- Endog (endonuclease G)
- Prex2 (phosphatidylinositol-3,4,5-trisphosphate-dependent Rac exchange factor 2)
- Src (src proto-oncogene, non-receptor tyrosine kinase)
- Bmal1 (basic helix-loop-helix ARNT like 1)
- Castor1 (cytosolic arginine sensor for mTORC1 subunit 1)
- Ubr2 (ubiquitin protein ligase E3 component n-recognin 2)
- Peli1 (pellino 1)
- Mapk3 (mitogen-activated protein kinase 3)
- Gabarap (gamma-aminobutyric acid receptor associated protein)
- Sting1 (stimulator of interferon response cGAMP interactor 1)
- Otub1 (OTU domain, ubiquitin aldehyde binding 1)
- Prkaa1 (protein kinase, AMP-activated, alpha 1 catalytic subunit)
- Deptor (DEP domain containing MTOR-interacting protein)
- Cryba1 (crystallin, beta A1)
- Prkaa2 (protein kinase, AMP-activated, alpha 2 catalytic subunit)
- Sirt1 (sirtuin 1)
- Sesn1 (sestrin 1)
- Stambpl1 (STAM binding protein like 1)
- Srms (src-related kinase lacking C-terminal regulatory tyrosine and N-terminal myristylation sites)
- Hif1a (hypoxia inducible factor 1, alpha subunit)
- Gsk3b (glycogen synthase kinase 3 beta)
- Prkacb (protein kinase, cAMP dependent, catalytic, beta)
- Sh3bp4 (SH3-domain binding protein 4)
- Ube2w (ubiquitin-conjugating enzyme E2W (putative))
- Otud7b (OTU domain containing 7B)
- Csnk1a1 (casein kinase 1, alpha 1)
- Akt1 (Akt serine/threonine kinase 1)
- Mtm1 (X-linked myotubular myopathy gene 1)
- Usp7 (ubiquitin specific peptidase 7)
- Rnf167 (ring finger protein 167)
- Ube3a (ubiquitin protein ligase E3A)
- Gsk3a (glycogen synthase kinase 3 alpha)
- Cul1 (cullin 1)
- Ywhaz (tyrosine 3-monooxygenase/tryptophan 5-monooxygenase activation protein, zeta polypeptide)
- Prex1 (phosphatidylinositol-3,4,5-trisphosphate-dependent Rac exchange factor 1)
- Kics2 (KICSTOR subunit 2)
- Ddit4 (DNA-damage-inducible transcript 4)
- Castor2 (cytosolic arginine sensor for mTORC1 subunit 2)
- Tsc1 (TSC complex subunit 1)
- Fnip1 (folliculin interacting protein 1)
- Akt1s1 (AKT1 substrate 1)
- Npc1 (NPC intracellular cholesterol transporter 1)
- Mapkapk5 (MAP kinase-activated protein kinase 5)
- Sar1b (secretion associated Ras related GTPase 1B)
- Epm2a (epilepsy, progressive myoclonic epilepsy, type 2 gene alpha)
- Rnf152 (ring finger protein 152)
- Nprl2 (NPR2 like, GATOR1 complex subunit)
- Nprl3 (nitrogen permease regulator-like 3)
- Klhl22 (kelch-like 22)
- Ywhag (tyrosine 3-monooxygenase/tryptophan 5-monooxygenase activation protein, gamma polypeptide)
- Mtor (mechanistic target of rapamycin kinase)
- Gpr155 (G protein-coupled receptor 155)
- Tmem127 (transmembrane protein 127)
- Alg13 (asparagine-linked glycosylation 13)
- Nlk (nemo like kinase)
- Stk11 (serine/threonine kinase 11)
- Sesn3 (sestrin 3)
- Ube2n (ubiquitin-conjugating enzyme E2N)
- Cul3 (cullin 3)
- Tsc2 (TSC complex subunit 2)
- Tulp3 (TUB like protein 3)
- Tbc1d7 (TBC1 domain family, member 7)
- Syk (spleen tyrosine kinase)
- Pten (phosphatase and tensin homolog)
- Tbk1 (TANK-binding kinase 1)
- Mat2a (methionine adenosyltransferase 2A)
- Itfg2 (integrin alpha FG-GAP repeat containing 2)
- Sesn2 (sestrin 2)
- Spaar (small regulatory polypeptide of amino acid response)
- Atm (ataxia telangiectasia mutated)
- Prmt1 (protein arginine N-methyltransferase 1)
- Atxn3 (ataxin 3)
- Prkaca (protein kinase, cAMP dependent, catalytic, alpha)
- Depdc5 (DEP domain containing 5)
- Rbx1 (ring-box 1)
- Ube2d1 (ubiquitin-conjugating enzyme E2D 1)

Set: GOBP_NEGATIVE_REGULATION_OF_TOR_SIGNALING
negative regulation of TOR signaling
Exact source: GO:0032007
